Organism: Rattus norvegicus
Source: Alliance of Genome Resources disease annotations
Evidence codes: IEA electronic annotation

Associated genes (10):
- Rpgrip1l (Rpgrip1-like): implicated via orthology, IEA based on Rpgrip1l (Mmu)
- Tbc1d32 (TBC1 domain family, member 32): implicated via orthology, IEA based on Tbc1d32 (Mmu)
- B9d1 (B9 domain containing 1): implicated via orthology, IEA based on B9d1 (Mmu)
- Mks1 (MKS transition zone complex subunit 1): implicated via orthology, IEA based on Mks1 (Mmu), mks-1 (Cel)
- Txndc15 (thioredoxin domain containing 15): implicated via orthology, IEA based on Txndc15 (Mmu)
- Nphp4 (nephrocystin 4): implicated via orthology, IEA based on nphp-4 (Cel)
- Tmem231 (transmembrane protein 231): implicated via orthology, IEA based on tmem-231 (Cel)
- Cep55 (centrosomal protein 55): implicated via orthology, IEA based on Cep55 (Mmu)
- Cc2d2a (coiled-coil and C2 domain containing 2A): implicated via orthology, IEA based on Cc2d2a (Mmu)
- Tmem67 (transmembrane protein 67): implicated via orthology, IEA based on Tmem67 (Mmu), mks-3 (Cel)

Further genes annotated to more specific terms (7):
Tctn2, B9d2, Kif14, Nphp3, Cep290, Tmem216, Tmem107

Disease: Meckel syndrome
A ciliopathy that is characterized by renal cystic dysplasia, occipital encephalocele, polydactyly (post axial), hepatic developmental defects, and pulmonary hypoplasia.
Identifier: DOID:0050778
Synonyms: Meckel Gruber syndrome; MKS
Parent terms: is a ciliopathy
Child terms with annotated genes: Meckel syndrome 9 (1); Meckel syndrome 10 (1); Meckel syndrome 11 (1); Meckel syndrome 12 (1); Meckel syndrome 1 (1); Meckel syndrome 2 (1); Meckel syndrome 3 (1); Meckel syndrome 4 (1); Meckel syndrome 5 (1); Meckel syndrome 6 (1); Meckel syndrome 7 (1); Meckel syndrome 8 (1); Meckel syndrome 14 (1); Meckel syndrome 13 (1)
